GO term: CCA tRNA nucleotidyltransferase activity
Species: Sus scrofa
Database: Gene Ontology annotations
Description: Catalysis of the reaction: a tRNA precursor + ATP + 2 CTP = a tRNA with a 3' CCA end + 3 diphosphate.
Identifier: GO:0004810
Parent terms: is a cytidylyltransferase activity; is a catalytic activity, acting on a tRNA
Aspect: molecular function
Evidence codes: IEA electronic annotation

Genes annotated directly (1):
- TRNT1 (tRNA nucleotidyl transferase 1): enables, IEA
